MYCOBACTERIUM TUBERCULOSIS, SUSCEPTIBILITY TO
Homo sapiens, Harmonizome dataset CTD Gene-Disease Associations

Link: http://ctdbase.org/detail.go?type=disease&acc=OMIM:607948
Set type: disease
Association: gene-disease associations by manual literature curation
Measurement: association by literature curation

Genes (11):
- CISH (cytokine inducible SH2 containing protein)
- IFNGR1 (interferon gamma receptor 1)
- CD209 (CD209 molecule)
- TIRAP (TIR domain containing adaptor protein)
- CCL2 (C-C motif chemokine ligand 2)
- IFNG (interferon gamma)
- SLC11A1 (solute carrier family 11 member 1)
- IRGM (immunity related GTPase M)
- MC3R (melanocortin 3 receptor)
- CTSZ (cathepsin Z)
- SP110 (SP110 nuclear body protein)
